# M15.46

Organism: Homo sapiens
Source: BloodGen3 blood transcription modules
Method: co-expression across 16 blood transcriptome conditions

Genes (27):
FAM174C, ZNF688, RNPS1, SRM, CS, GHDC, TRIM28, TECR, ELK1, PPP2R1A, XAB2, RCE1, EIF3G, ZNF524, INTS5, ATP5F1D, MED24, NDUFB11, P2RY8, NUDCD3, SMARCB1, TLE5, CD74, IL10RA, ERGIC3,
L3MBTL2, ARHGDIA

Module aggregate: A2
